# factor xiii deficiency

Organism: Homo sapiens
Source: Harmonizome dataset DISEASES Text-mining Gene-Disease Association Evidence Scores
Set type: disease
Association: gene-disease associations from automated text-mining of biomedical literature
Measurement: association by text-mining

OMIM mapping confirmed by DO. [SN]. (Human Disease Ontology, DOID_2211)

Genes (28):
F13A1, F13B, F3, F5, F2, SERPINF2, VWF, F8, FERMT3, CPB2, GPX2, SERPINC1, FN1, CSN1S1, SERPINE1, F9, F7, SERPIND1, CDSN, HAND1, UMOD, AMBP, GLS, IL6R, PLAT,
TFPI, GLS2, PLG
